# HOXC8 (homeobox C8) (part 1 of 2)

Organism: Homo sapiens
Source: GTRD 20.06
Method: at least one ChIP-seq meta-cluster of the factor in the promoter, -1000 to +100 bp from the transcription start site

Bound genes (3191):
MGAT1, SH3BP5L, ECSIT, PRPF38A, SLC39A1, WDR11-DT, NUDT16-DT, TRIM39, CDCA5, MCM6, PDSS2, HMGCR, RPRD1A, RHOQ, CAB39L, ENSG00000246889, BLVRA, DRC4, ALDOA, PRRC2A, GUSBP5, BICD1, MRFAP1L2, PLK3, AL354707.1,
ENSG00000185168, RASSF6, DANCR, PPM1H, SCAMP1, RANBP3, TRIM38, ZNF8-DT, GMFB, AL121759.2, LINC02747, MICU1, NWD1, SYMPK, KDM4C, TZMP1, RPL37A-DT, ABCA7, PCBP4, H2AZ2, ARHGAP19-SLIT1, NSA2, PRDM10-DT, BFAR, KDM4B,
PPIB, PPP4C, SCAPER, ENSG00000244560, DDX31, MRPL21, TXNL1, RBMS2, DUS3L, AC093512.1, YWHAE, CA5BP1, RPL21, HGH1, EXO1, DEPDC4, SKA1, SORBS1, WDR5B-DT, TSC22D4, CUTC, ZFAND3-DT, YBX3, MIR8059, PCNX4-DT,
EPS8, MSH5-SAPCD1, SNORD84, DYRK1A, ENSG00000230866, PRPF4, TPI1P2, RTL10, SLC39A14, ARSK, MTG2, ENSG00000249345, PRKRA, SEC23IP, FAM187A, TMED8, IFIT3, ENSG00000267140, DHX35, ENSG00000261717, MCCC1, TRIAP1, PSPH, ABCB9, BMS1,
SIAH2, NOP10, RBBP8, EIF3A, ENSG00000215006, PML, PSMC4, SUGT1P3, FASTKD5, ENSG00000229155, ENSG00000261220, SLC16A13, KRTCAP3, RNF19A, ENSG00000271855, UBE2D3, RPS4Y1, APBB3, FZR1, PIM1, CATIP-AS1, MIRLET7A1HG, ZNF181, RNF213-AS1, SDE2,
UQCRC2, ZNF621, DCTN6-DT, INO80B-WBP1, AC134349.1, PLEC, DYM, ENO1-AS1, ANAPC4, HSPE1, SF3A1, WEE1, TMEM161B, ECI1, RPS15, KPNA4, YARS1, ATG16L1, PARP14, NME1, FAF1, PRDX5, ENSG00000260000, TRMT6, ZDHHC24,
SHISA5, SLC71A2, HACD2, CNST, TTC39C, DNAJC4, C1GALT1, RPL13, FOS, PDCD6IP, MOV10, PMEL, DSN1, PDE11A, CNDP2, ING2-DT, LINC02851, SERAC1, STK26, EPHB4, FBXO30, NME2, RPL15, SNORD121A, PCBP2,
ENSG00000260669, AC024651.2, MIR4795, VTRNA1-2, IP6K2, LIG4, ASIC1, ATAD1, SLCO2B1, TIMM13, RHOF, RAP2A, TSNAX, PTGR2, CCAR2, JADE2, CDC42SE1, IFT122, TMEM123, NBPF1, CNTNAP2, AL355490.2, CEMIP2, DDA1, PBRM1,
TNFRSF19, ESYT1, TMEM105, PRH1, RBSN, EXTL2, ENSG00000197099, CASP6, MYCBP, HES1, COX14, UBXN8, ZNF337, CCNB1, ZDHHC13, MIR22HG, CCDC15, EFHD1, AC145285.6, AL137802.2, ZC3H15, MAP6D1, MITD1, UBE2M, GFM2,
C10orf88, NBPF3, ARFRP1, DEDD, STARD5, FCHSD2, MIR5696, HLCS, AC022201.2, ZSCAN25, ESS2, MIR4482, MBTPS1, ZFYVE26, POLI, S100A16, ZSCAN29, ERN1, YJU2B, SRSF5, ALKBH7, ARID4B, AHSA2P, NAA38, AC008738.1,
ATP5MF-PTCD1, SPRYD7, MYO15B, NRBF2, GNS, MRPL38, POGLUT1, TXNIP, FAM156A, IQCN, PPP4R3B, RPL31, RC3H1-DT, ENSG00000213160, TEDC2, MATR3, GOSR1, BRF1, WDR11, RNF103-CHMP3, POLR2K, SMIM26, RBM10, ENSG00000256028, SCAF1,
NUTM1, GATA6, RUVBL1, GNB1L, SHROOM3, H2AZ1, NUMBL, ZNF25, GATM, WARS2, PTBP1, DRG2, LRRC61, FAM91A1, ADNP, CLIC4, MEST, HOXD8, RC3H1, KRT80, WDR62, UBQLN1, APAF1, TANGO6, HRK,
RSU1, COQ7, MYO19, SPDL1, LOC122526780, DENR, ATP5ME, FYTTD1, RHEB, METTL15, HOXA6, TPMT, GCSH, XXYLT1, MIRLET7F1, RN7SK, EPC2, GABBR1, UTP18, ZNF778-DT, GTSE1-DT, PDIA5, OPLAH, RICTOR, ADK,
PTDSS1, CCDC137, MCCC2, SKIC3, MRPS30, EPHX2, ZMYM1, ARFGAP2, LDB1, RAP1GAP2-AS1, INKA2, CDK13, COX15, DMTF1-AS1, DLX1, TFIP11-DT, CDC26, ZNF410, DUSP12, RABIF, ENSG00000251209, HUS1, CORO7-PAM16, LGMN, ACYP2,
AC114956.3, CPOX, HNRNPA3, PPP1R26, NPDC1, TMEM267, H3C10, HSPBAP1, TOB2, MIMS1, SCAP, FIS1, STARD3NL, HYAL3, ANKRD37, KIF7, LTBP3, IGHMBP2, SAP130, VCPKMT, SLC30A6-DT, AC110285.6, TMPO, TIMM22, HSDL2,
ZNF8, GPATCH4, ISG20L2, MIEN1, GHET1, HSPD1, CIDECP1, FAU, FBXL14, GADD45A, WSB1, ACTR3, ENSG00000234509, VWA8-AS1, EIF1, ABCD3, SLC1A5, C1orf210, RRP12, FOXRED1, CFL1P1, PMS2P4, METTL2B, SNX30-DT, MIR4530,
ARL6IP5, RPS6KA1, LMO4, SFSWAP, NDUFV1, AP000769.2, CAPNS1, MED22, NAA80, CCDC97, TRA2A, TLE3, PCBP1-AS1, AC011445.2, MLH3, ZNF598, COMMD8, ZNF76, RPS14, ENSG00000251131, TMEM18-DT, POP1, LENG8-AS1, YWHAZ, WDR55,
EIF4G2, ZSCAN26, ENSG00000271040, PPP4R3B-DT, GDF9, LINC00240, CCT4, GTF3C6, KANSL1, ENSG00000233937, ESRRA, NACA, AC015849.2, ENSG00000250522, DIMT1, ATP5MJ, SESN1, ARRDC1, RBM26-AS1, ENSG00000169093, PCBP1, MRPS18C, DNASE2, MIR1225, DBNL,
KLF16, BRIX1, DUS1L, ARHGEF38, PITPNM1, PGRMC2, MED26, CDK5RAP2, CSRP1-AS1, PACRGL, ZNF92, ENSG00000282682, NOC4L, GMPPB, EMX1, ZNF217, KRT8, MCOLN1, HSPA8, BX323046.1, GCN1, GINS4, TBC1D23, RPL34, PPA1,
PMS1, MYH9, ITGA2B, MBD4, ENSG00000271361, EIF4A2, ENSG00000235354, MBOAT1, CCDC59, DDX21, CENPN, TRAP1, ALDH1A3, C12orf76, PLEKHG2, ABCA15P, ENSG00000259943, UGDH-AS1, TXN, ARFIP1, MACC1, MIRLET7I, ERBB3, CUL4A, USP30,
RPUSD3, TCAIM, ILF3-DT, ENSG00000279753, ENSG00000272525, ENSG00000273269, NCR3LG1, MIR4734, CCDC112, YIF1A, ZNF785, VPS28, PCGF3-AS1, SORL1, TIMM10, RDM1, ENSG00000212127, ISCA1, CHD7, USP39, ABHD13, PIGU, TNPO1, ETV5, H2BC12,
NCBP2AS2, PRPF6, KMT2A, CHMP1B, LRRC73, PTS, CCDC177, P2RY2, CD274, TMEM217, RNF151, LOC105369885, ITGB1-DT, ENSG00000272677, LINC00869, ENSG00000244649, ZNF407, C2orf15, RAB30-DT, CSPP1, MRPS2, MPHOSPH8, TOGARAM1, CYP1B1, NCDN,
AC100778.3, AMACR, DDIAS, NDUFAF4, MRPS34, HYPK, CEPT1, AC104472.1, THRA, TSLIG1, RNVU1-21, LOC112268270, IDI1, SNORD58B, MATN1-AS1, ADGRA3, CIAO2B, NR4A2, NPAT, SPINT1-AS1, PDE4D, PALS1, SPPL3, ACTR3C, CDC73,
DNAAF19, TNS2-AS1, GLRX, SCARB2, FAM161B, PARP3, GDA, TSTD3, EIF4E2, EPCAM, CDC20, PGM2, PUF60, UBOX5, PRP4K, LRRC37A5P, AP001107.3, AC008875.1, ENSG00000237021, EHF, ENSG00000259060, TOM1L2, LINC01962, ENSG00000267278, C11orf71,
MXD1, NUDT21, ADAMTS7P4, H2BC26, PHF1, MRPS25, MRPS27, LOC124905134, ENSG00000246323, ECE1, ACOX1, UBE2N, GOT1-DT, ENSG00000280440, CHMP2B, AP2B1, ARL6, PPP1R3E, TMEM18, LATS2, SDHAF3, CDC123, C1RL, SCAMP2, POGLUT2,
UBAC2-AS1, PECR, POU6F1, RILPL2, NCBP2, RPUSD4, CD59, CDV3, SZT2, POLR2J4, SNHG16, MLLT3, PPM1N, AP2M1, TSGA10, SMAD6, LINC00648, SLC25A12, GK5, TPRA1, LENG9, SLC20A2, PPFIBP1, MSANTD2, CFAP119,
PRIM1, TMEM182, ERAP1, CDC25C, UQCR10, KIF18A, CDC6, EPRS1, GOLPH3, ENSG00000260018, RAD52, BCL2L11, TFIP11, AP5Z1, FAF2, ACTR8, NRSN2, FDX2, ABT1, CSAD, RNH1, BBS2, PAFAH1B3, AL160408.2, ENSG00000267475,
KDM8, DNAJA1, CTTN, ZNF184, TMEM14A, TMEM80, PDZD8, ENSG00000249085, TMEM143, AC068580.1, EXOSC3, NIP7, CISD3, AARSD1, ENSG00000250222, PLK4, PDE6D, NMT1, EMP1, DGKH, LINC01275, UBE2Z, LRIG3-DT, BSN-DT, NIFK,
CAMK2D, COX4I1, MIDEAS-AS1, LDHA, ENSG00000272617, CHMP3, PAIP2, GHDC, C2orf76, UMPS, ZSWIM4, TMF1, IMMT, EME1, FAM169BP, KLF5, SETD4, ACOT13, RN7SL346P, GMDS, SF3B2, DDX42, CDK2AP2, RNASEH1-DT, SNAI3-AS1,
ENSG00000120341, SMARCD2, MFSD1, TSPAN17, LENG8, PIDD1, LOC105371062, DYNC2H1, WDPCP, ENSG00000255073, PKNOX1, ABHD16A, EWSAT1, COA8, MMADHC, LOC93429, ZBTB38, BRWD3, ENSG00000277553, ENSG00000272721, GEM, PEX3, AC023509.3, L2HGDH, LOC101928053,
COPS8, SLC38A6, ELMOD3, ANXA4, PRELID1, DNAJC27, LOC101927687, ARHGEF39, RNU2-63P, ENSG00000236269, ZFP36L1, SYNJ1, EZH1, HIGD1A, DHODH, POR, ARAP1, RAB23, RMDN1, CSTPP1, AC005523.1, SCIRT, VTI1A, ZFAT, MCRIP1,
EPCIP-AS1, ZNF770, HSD17B1-AS1, PPP5C, SNORD24, FOXA3, RNVU1-6, H2AC12, PCYT1A, ENSG00000278013, TRIT1, MLF2, ENSG00000167807, VIPAS39, MSH5, ENSG00000260778, TWSG1, PDE5A, SLC9A1, ZNFX1, LTO1, MARK2, ENSG00000240050, CTNNA1, DUSP28,
KIF11, MYCL, KIF23-AS1, HSPA9, RAB3D, EEF1AKMT2, NR3C2, TTC9C, RND3, PAFAH1B1, ENSG00000223635, PIK3R3, COL17A1, ENSG00000252850, RHBDD1, PTK2B, ENSG00000267228, HDHD3, ZNF778, ZBED5, DIAPH1, NAPRT, ZNF319, LMNA, ADIPOR2,
GGA2, SEC61G-DT, DHRS4-AS1, SAP30L, RBM7, ZMPSTE24, CDKN2B-AS1, ENSG00000254635, ENSG00000261431, BIVM, EFEMP2, ENSG00000277830, PLK1, TMEM250, ENSG00000279048, EPC1-AS1, EXOSC6, LEO1, MIR5087, YAE1-DT, SPATA33, ZFAND5, PRMT5, MAN2A1, TMEM91,
ENSG00000224666, PTCD3, TSG101, SNORD1C, DCXR, BOD1L1, ENSG00000257303, RCC1, LOC107984399, ESCO1, ENSG00000279689, ELP5, FLVCR2, BRK1, ABHD14A-ACY1, CIRSR, CIAO1, ENSG00000272086, LOC124900339, MANSC1, KIF16B, TMEM87A, NRAS, LRRC49, TMOD3,
ENSG00000267751, ENSG00000200084, C11orf58, C6orf132, SON, ENSG00000225969, AIMP2, C22orf46P, ETFB, MIRLET7IHG, ZNF444, NDUFAF6, MCRIP2, ENSG00000239523, OLA1, FBXW9, PITPNA-AS1, ATXN7L1, COL4A2-AS1, ENSG00000256100, PJVK, FLYWCH2, ENSG00000215067, CREBL2, PSPC1,
STPG2, DCP1A, OCEL1, MDH1, TMEM134, POLR1B, CCDC174, RANGRF, ENSG00000258677, MARCHF3, SOD1, PDIA4, ANKIB1, RNF44, TMEM87B, TNFRSF10A, COMT, SLC35A2, BAK1, CD55, LXN, PNISR, IGF2BP2, PLPP1, GALNT3,
IRF7, TAX1BP1-AS1, HCFC1R1, NARS1, MIR4258, ZNF576, EIF2D, SLC12A6, C6orf120, DHDDS, WAC, ENSG00000273217, AL731577.2, UBE2W, PGAP2, IRF9, ENSG00000244167, GGA1, PSMD13, TRAPPC2, KALRN, PRPSAP1, SNORA63B, OAZ2, GPSM2,
MATCAP2, NUDT16, KIAA0319L, SYNGAP1, TIAL1, HOXA4, MTNAP1, AC012313.9, Z95114.4, SLC4A2, IMPDH1, NUP155, ENSG00000258101, PIKFYVE, DYNC1I2, PCID2, CCM2, TAF2, PSRC1, METTL25, TSLIG3B, PRMT5-DT, BTF3, SNRPE, H2BC11,
AC131235.3, AC114271.1, CRACR2B, CNOT4, RAD51, SAMD15, AIRIM, IFT27, OPA3, ANO6, MEMO1, ING2, FARSB, CMTR2, APTX, KTI12, HIBADH, ENSG00000268858, RPL32, TEX14, EIF6, IER5, FAM168A, ENSG00000181222, TULP4,
DLAT, SART3, TMEM9B, ZNF862, TMEM131, AC137630.3, ENSG00000269590, AL121820.2, NUP98, LRRC56, AAGAB, SOAT1, APH1A, BIRC5, GANC, USP19, LOC105373496, RPS10, ERO1B, ENSG00000283590, TRIM52, PPP1R21, CCNL1, FANCD2, RAD23A,
NAGPA, HACL2, H2AZ2-DT, KPNA3, CEACAM21, MOSPD3, PIGT, ZNF346, CREB3L2-AS1, HIKESHI, ZNF589, ORC5, GSPT1, AFG2B, YTHDC1, ZFYVE19, YOD1, FBXO4, TANC1, VPS13A, HMGN2, MAP3K5, LCA5, ATP1A3, AP3M2,
EFCAB14, TRUB1, DMGDH, TJP2, IQANK1, THTPA, LINC01970, PINX1, CCDC138, TMEM107, ENSG00000272162, G3BP1, C8orf76, ZBTB26, XPC, ADAM9, RNPC3-DT, CIAO3, UQCRQ, CCDC61, CCDC127, ENSG00000272172, MMACHC, XPNPEP1, RAB24,
RDM1P5, ENSG00000263585, TOPORS, ZBTB20, TNFAIP1, COL1A1, NUS1, INPP5F, SLBP, AL353708.3, RCOR3, ZNF324B, ARHGEF1, NCOA4, CDC20-DT, TWSG1-DT, NOL8, ATOX1, ALG1, SNAPIN, APC, MRPL24, CPAP, IMPDH2, SLC44A2,
NCLN, CREBRF, BORA, GAPDH, CCNT2, GUCD1, EPOR, DCDC1, DDIT4-AS1, ATAD3A, COX7A2, ENSA, TRIP6, TIFA, GATAD2A, UBA52, GSK3B-DT, TRMU, UBL7, TRIO, ACTB, IGFL2-AS1, NIPAL1, B3GALNT2, NDOR1,
NMRAL1, HAGH, GOLGA3, RNF145, AC009133.4, BSN, ANAPC16, CSRP1, GABARAP, GALE, COPS8-DT, THAP10, ENSG00000240790, ERVK3-1, PARK7, LOC107986277, MIF, ZCCHC24, CMBL, ERCC4, NPC1, PPIA, TBC1D9, FAM81A, DPY19L3-DT,
AC134043.2, SAP18, RPE, BFSP1, ZDHHC12, ANXA2R-AS1, HSP90AA1, KAT2A, CTR9, FRG1, KLHDC8B, KCTD11, KIF21A, NFIA, CBY1, AC118754.2, RPS17, PIP5K1B, UQCC4, NDUFB3, GCNT3, PYROXD2, CANT1, NR2C2, SUGP1,
DXO, TUBGCP4, SLC1A3, LRRC8E, LOC124901355, PAK2, G3BP2, COPS5, COMP, PPP2R1B, ATP7B, SLC12A2, MFN1, RABGEF1, ENSG00000279584, ZC2HC1C, TRMT5, TCF25, ENSG00000272663, ANKRD46, FAM13A, PPID, NOB1, HCG18, FNIP1,
RPL27A, ZNF564, CNNM2, TRAPPC3, CRBN, EPB41L5, MED23, EIF3J, AKTIP, TBC1D32, CGGBP1, SAMD8, MRPL49, MDP1, ENSG00000273432, RPL17, CES2, CNOT3, BACC1, ENSG00000277922, GBA2, ST6GALNAC2, RBBP4, COX18, CLDN6,
NDUFS8, TRDMT1, CXXC5, EML6, GLRX5, DNMBP, HSPE1-MOB4, AKAP9, ADCY7, VPS13C, YIPF5, SRRM5, NLGN1, ENSG00000260874, CDK12, ANKRD40CL, PPP1R15B, DRG1, C19orf73, ENSG00000245958, ATG10, TIPE1, CBFB, NAGPA-AS1, ARL6IP4,
GRK6, USO1, PPM1D, DMTF1, ZGPAT, PDLIM7, JMJD7-PLA2G4B, S100A11, SPATA7, KIF22, DNAJC3, AP006621.4, NAPA, CYP20A1, AL020996.1, TAGLN2, TIPARP, ENSG00000105793, ENSG00000115239, RRAGC-DT, RFX3, TXNDC17, ANKRD11-DT, ORC3, LIMK2,
PRR14, ENSG00000271220, DNAJA4, EIF4A3, NUDT5, MALSU1, MOCS2, SHARPIN, CENPM, CCDC125, CDK5, SEC23A, GCLC, DNAJC10, SNORA26, GNMT, RANBP3-DT, ENSG00000258539, KCTD18, TFB2M, SLC12A9, DNAJB1, DHRS7B, ZBTB21, WDR43,
TTC41P, TMEM203, BBIP1, MAU2, H2AC6, FAM133B, CLK2, LDAH, EFTUD2, CKAP5, UBQLN1-AS1, ALDH6A1, AC231533.1, MIR4522, ARPC5L, CCT6A, GPBP1L1, AC073263.2, GHITM, TAX1BP1, RNA5SP146, IGF2BP3, USP53, NHLRC2, OSGIN2,
NUDT1, TTC14-DT, H2AC21, CYTIP, EIF4EBP1, FAM131B-AS2, DGKA, MZF1, PREPL, AC092944.1, FBXO28, CREB3L4, KRIT1, YAE1, P4HA1, ENSG00000273179, FMC1, C16orf46, LOC124900306, LOC124900562, GID8, SARS2, POLD1, ZNF326, SNHG5,
KDM7A, MBD3, HSP90B1, IFRD2, FRMD5, ZNF892, PTPN21, ENSG00000213594, NBN, DHX16, ENSG00000263884, AC009309.1, ZNRF1, CTTNBP2NL, SLC9A3, TAGAP-AS1, SETD9, NARF, DCLRE1B, FGD6, MYO1E, LAPTM4A, AC016738.1, TIMM44, PPP2R5B,
PHPT1, DMKN, AL359711.2, FXR2, DBP, PANK2, ING5, LIN54, RC3H2, EIF3M, H2AC11, B9D1, GEMIN7, CDH11, ENSG00000226419, PARD6B, COMMD10, S100PBP, RPL23AP5, GTF3C4, LPCAT3, ZFAND1, HMGA1, ASTE1, ATIC,
EXOSC4, AP001363.2, NDUFV1-DT, THOC6, ENSG00000237945, NIT1, CNEP1R1, TNRC18, FSIP1, GPRC5C, TLR5, SPATS2, ERLEC1, ZNF174, LTBP4, NT5E, FAIM, ENSG00000119812, TRIM69, PTPN18, NME7, ADCK1, ABCA3, CCDC28A, PPIC,
CAMKMT, BPNT1, NDUFS4, PDF, RIDA, DOP1B, LINC02901, NICN1, HNRNPD, CHCT1, GBA1, LINC01115, GNAL, ENSG00000238279, ENSG00000228175, SUDS3, RNASEK, AC005785.1, ERCC5, HRAS, UBA6, EIF3F, BTNL12P, TRMT1L, CERCAM,
CYP1B1-AS1, AVPI1, MIRLET7A1, MTIF3, DNAJC25-GNG10, CTNNA1-AS1, ODF2L, NOC3L, RAB30, PSMD7, ENSG00000238132, MAZ, CFL1, SNU13, APOOL, SLC35D3, IDH3A, PCNA, TAS1R1, ALDH7A1, KHDC4, RNMT, MAP3K11, ZNF25-DT, SLC39A4,
PRMT2IP, FAABTP, PCM1, TOR1AIP1, LRP3, IPO4, KIFC2, TEDC2-AS1, MED20, CHMP1A, TFPT, DNAAF8, ANP32A, CCDC88A, SCAF11, AL121772.2, AKAP1, KLHDC3, AC132872.1, PLPP5, FAUP4, ZNF823, SNX30, AHI1-DT, DOP1A,
SNORA81, VGF, NAA20, AP000808.1, RPL34-DT, COPS7A, RPL3, MIA3, MIR3143, GNL3, TUBA1C, NHP2, GFM1, USP42, TXNDC11, DAG1, IPO13, GCFC2, PPARD, SLC25A25, NOSIP, SLX9, SMTN, AP1S3, SPATA13,
SLC39A9, TMCC3, IST1, CACYBP, FARP2, ACAD10, TTC1, RAB5B, CYP51A1, EBAG9, AP1M1, GINS3, DNAJB14, NANS, CGRRF1, AC007881.3, AURKAIP1, NFE2L1, H3-3B, CEP57L1, WDR59, EIF2B2, IRGQ, TRNT1, AC025262.1,
GRB7, AL020997.2, NEK11, SF3A3, WHR1, HDHD2, CA11, MYL6, PRH1-PRR4, MCOLN2, UCKL1, SLC35A4, ZNRD2, METTL26, SYCE2, ENSG00000219993, H2BC6, PWWP2A, ZNF182, DNAJC17, SIRT2, ABI1, ENSG00000272662, MRPS15, RAI14,
ENSG00000260101, SYF2, DDB2, PYROXD1, ACKR5, YTHDF2, LINC02453, CCDC163, ANKS3, AL022318.1, PTPRA, DPYSL2, PLEKHG5, SIRAL1, SELENOH, RNF149, ENSG00000279029, KDM1B, LGR5, TM2D1, CIAPIN1, METTL25B, SGSM2, ATP6V1E2, HSPA4
